GO term: toxin biosynthetic process
Species: Mus musculus
Database: Gene Ontology annotations
Description: The chemical reactions and pathways resulting in the formation of toxin, a poisonous compound (typically a protein) that is produced by cells or organisms and that can cause disease when introduced into the body or tissues of an organism.
Identifier: GO:0009403
Synonyms: toxin anabolism; toxin biosynthesis; toxin formation; toxin synthesis
Parent terms: is a toxin metabolic process; is a secondary metabolite biosynthetic process
Aspect: biological process
Evidence codes: IEA electronic annotation; ISO sequence orthology

Genes annotated directly (1):
- Cyp1a2 (cytochrome P450, family 1, subfamily a, polypeptide 2): involved in, IEA; ISO
